Organism: Arabidopsis thaliana
Source: Gene Ontology annotations
Aspect: molecular function
Evidence codes: IDA direct assay

Genes annotated directly (1):
- AT5G51970 (GroES-like zinc-binding alcohol dehydrogenase family protein): enables, IDA PMID:23498864

GO term: sorbitol-6-phosphate 2-dehydrogenase activity
Catalysis of the reaction: D-sorbitol 6-phosphate + NAD+ = D-fructose 6-phosphate + NADH + H+.
Identifier: GO:0009010
Parent terms: is a oxidoreductase activity, acting on the CH-OH group of donors, NAD or NADP as acceptor
